NPTXR (Homo sapiens): relations recorded in curated interaction databases

NPTXR interacts with ACACA (BioGRID) [PMID 33961781]; ACACB (BioGRID) [PMID 33961781]; AQP6 (BioGRID) [PMID 33961781]; CORO1A (BioGRID) [PMID 33961781]; CST9L (BioGRID) [PMID 33961781]; CYB5D2 (BioGRID) [PMID 28514442, 33961781]; EMID1 (BioGRID) [PMID 33961781]; ERP44 (BioGRID) [PMID 33961781]; FBXO11 (BioGRID) [PMID 33961781]; FBXO2 (BioGRID) [PMID 33961781]; FHIP2A (BioGRID) [PMID 33961781]; FN1 (BioGRID) [PMID 33961781]; HOOK2 (BioGRID) [PMID 33961781]; HSPA5 (BioGRID) [PMID 33961781]; IL5RA (BioGRID) [PMID 33961781]; MFAP4 (BioGRID) [PMID 33961781]; NPTX1 (BioGRID/HPRD) [PMID 9261167, 10748068, 33961781]; NPTX2 (BioGRID/HPRD) [PMID 9261167, 10748068, 33961781]; PARD3B (BioGRID) [PMID 33961781]; PHC1 (BioGRID) [PMID 28514442, 33961781]; PTX4 (BioGRID) [PMID 33961781]; RCN2 (HPRD) [PMID 9261167]; SELENON (BioGRID) [PMID 33961781]; SFTPC (BioGRID) [PMID 28514442, 33961781]; SIAE (BioGRID) [PMID 33961781].